# Valdecoxib

Organism: Homo sapiens
Source: DSigDB
Evidence: approved drug, PubChem bioassay activity

Targets (15):
- AR (androgen receptor): Ratio Potency (uM) 18.9959 uM
- CA12 (carbonic anhydrase 12): Ki 0.013 uM
- CA13 (carbonic anhydrase 13): Ki 0.425 uM
- CA14 (carbonic anhydrase 14): Ki 0.107 uM
- CA2 (carbonic anhydrase 2): Ki 0.043 uM; IC50 4.574 uM; Ki 43.0 uM
- CA4 (carbonic anhydrase 4): Ki 1.34 uM
- CA5A (carbonic anhydrase 5A): Ki 0.912 uM
- CA5B (carbonic anhydrase 5B): Ki 0.088 uM
- CA6 (carbonic anhydrase 6): Ki 0.572 uM
- CA7 (carbonic anhydrase 7): Ki 3.9 uM
- CA9 (carbonic anhydrase 9): Ki 0.027 uM; Ki 27.0 uM
- MAP4K2 (mitogen-activated protein kinase kinase kinase kinase 2)
- PTGS1 (prostaglandin-endoperoxide synthase 1): IC50 27.0 uM; IC50 34.3 uM
- PTGS2 (prostaglandin-endoperoxide synthase 2): IC50 0.005 uM; IC50 0.04 uM; IC50 0.183 uM; IC50 0.208 uM
- SLC6A2 (solute carrier family 6 member 2): IC50 2.927 uM
